Organism: Gallus gallus
Source: Gene Ontology annotations
Aspect: biological process
Evidence codes: IBA biological aspect of ancestor; IEA electronic annotation

Genes annotated directly (1):
- SLC31A1 (solute carrier family 31 member 1): involved in, IBA; IEA

Genes annotated directly: involved in, IBA (5):
- ATP7A (ATPase, Cu++ transporting, alpha polypeptide)
- ATP7B
- STEAP2 (STEAP2 metalloreductase)
- STEAP3 (STEAP3 metalloreductase)
- STEAP4 (STEAP4 metalloreductase)

GO term: copper ion import
The directed movement of copper ions into a cell or organelle.
Identifier: GO:0015677
Synonyms: copper ion uptake
Parent terms: is a copper ion transport
